microRNA set: response to prostaglandin F
Species: Homo sapiens
Database: miEAA, miRPathDB GO Biological process mature

microRNAs (8):
hsa-miR-1279 hsa-miR-4295 hsa-miR-454-3p hsa-miR-301a-3p hsa-miR-3666 hsa-miR-301b-3p hsa-miR-130a-3p hsa-miR-130b-3p
